super elongation complex
Canis lupus familiaris, Gene Ontology annotations

A transcription elongation factor complex that increases the overall rate of RNA polymerase II transcription elongation by suppressing transient polymerase pausing. At minimum, the complex contains a transcription factor of the ELL family, an EAF protein, and an AFF family protein or distant relative and most likely also P-TEFb and AF9 or ENL. The complex is conserved from yeast to humans. In Schizosaccharomyces pombe it contains Ell1, Eaf1, and Ebp1, but it is absent from S. cerevisiae.

Identifier: GO:0032783
Parent terms: is a transcription elongation factor complex
Aspect: cellular component
Evidence codes: IBA biological aspect of ancestor; IEA electronic annotation

Genes annotated directly (5):
- AFF1 (ALF transcription elongation factor 1): part of, IBA; IEA
- AFF3 (ALF transcription elongation factor 3): part of, IEA
- AFF4 (ALF transcription elongation factor 4): part of, IBA; IEA
- EAF1 (ELL associated factor 1): part of, IEA
- EAF2 (ELL associated factor 2): part of, IEA
